Gene list: photosensitivity disease
Species: Homo sapiens
Database: Harmonizome dataset DISEASES Text-mining Gene-Disease Association Evidence Scores
Set type: disease
Association: gene-disease associations from automated text-mining of biomedical literature
Measurement: association by text-mining

Genes (36):
- RBBP9 (RB binding protein 9, serine hydrolase)
- FERMT1 (FERM domain containing kindlin 1)
- TDO2 (tryptophan 2,3-dioxygenase)
- AADACL3 (arylacetamide deacetylase like 3)
- AGPS (alkylglycerone phosphate synthase)
- NLE1 (notchless homolog 1)
- LDHC (lactate dehydrogenase C)
- FOXG1 (forkhead box G1)
- HSPB7 (heat shock protein family B (small) member 7)
- IL31RA (interleukin 31 receptor A)
- PPARD (peroxisome proliferator activated receptor delta)
- FECH (ferrochelatase)
- CD4 (CD4 molecule)
- TRIM21 (tripartite motif containing 21)
- PTGES (prostaglandin E synthase)
- HLA-DRB5 (major histocompatibility complex, class II, DR beta 5)
- SCGB1A1 (secretoglobin family 1A member 1)
- LDHA (lactate dehydrogenase A)
- FCGR2A (Fc gamma receptor IIa)
- TIA1 (TIA1 cytotoxic granule associated RNA binding protein)
- SELE (selectin E)
- CCL4 (C-C motif chemokine ligand 4)
- GGT1 (gamma-glutamyltransferase 1)
- ICAM1 (intercellular adhesion molecule 1)
- PTGER4 (prostaglandin E receptor 4)
- PPARG (peroxisome proliferator activated receptor gamma)
- HLA-C (major histocompatibility complex, class I, C)
- C3 (complement C3)
- GGT2P (gamma-glutamyltransferase 2, pseudogene)
- ABCG2 (ATP binding cassette subfamily G member 2 (JR blood group))
- ITGA2 (integrin subunit alpha 2)
- PPARA (peroxisome proliferator activated receptor alpha)
- ATP12A (ATPase H+/K+ transporting non-gastric alpha2 subunit)
- ATP4A (ATPase H+/K+ transporting subunit alpha)
- KNG1 (kininogen 1)
- PTGS2 (prostaglandin-endoperoxide synthase 2)
